Organism: Homo sapiens
Source: ChEA3 tissue library, other lower GI
Content: genes co-expressed with the factor in samples of this tissue

Co-expressed genes (300):
B4GALNT3, TMPRSS4, CXCL14, IRX3, KIF12, COMP, PAX8, EFNA1, FAM149A, SLC30A2, TSPAN1, HAP1, TSPAN15, ABCC3, CLDN4, C2CD4B, GPX3, DEPP1, SLPI, GRB7, KRT7, GPRC5C, DHRS3, PLAAT3, SNX29,
MTF1, BACE2, TMPRSS13, SFN, GAST, SH2D4A, CDA, PCDH17, PAEP, PHAF1, C6orf141, ANKRD55, TMEM92, TCN1, SLC16A3, EDN1, CYB5B, JPT2, CYS1, GADD45A, APOL1, DDX52, RHPN2, SRD5A3, HABP2,
ADGRF1, TTC39A, TUBA4A, LIMK2, ARG2, TRIM27, SLC6A12, CLDN10, RORC, HOXB6, RETREG1, TMEM140, DUSP23, C4BPA, SLC60A1, MT2A, RAB40B, THBD, MT1M, C12orf75, MUC20, TMEM63A, PRKAB1, FXYD3, S100A1,
G0S2, AC108938.5, SYTL3, LIMS3, CASZ1, LEFTY1, GPAT4, TTC9, GGT3P, RP11-1223D19.1, TMC4, SH2D3A, PHYHIPL, LIMS4, GJB1, PROSER2, GPAA1P2, PRSS22, PALM3, ACKR1, UCP2, RPL17P22, SCCPDH, MAP7, FXYD2,
INHBB, PNPT1, PILRB, ARSD, RPSAP51, MRPS2, PER2, RAD54L2, MT1H, LBP, LAMB3, SLC34A2, RP11-435F17.3, C11orf52, ZDHHC18, HDAC7, RAPGEF3, PLXNA3, LRRC8E, ATG9B, MT1G, BICDL1, NUPR1, PDZK1IP1, GALE,
LAMA5, CLDN3, PLAAT4, ICA1, ORMDL2, FHDC1, DPP9, SLCO4A1, TNFAIP2, CNKSR1, WDR91, DMTN, CLEC4E, IRX5, PPP1R3G, PLCB4, AP1M2, FOXB1, PSD4, GBP2, SLC44A4, DBNDD1, WNT7B, ICOSLG, EXPH5,
SLAMF6, TBC1D2, IER3, IL6R, CDCP1, ESRP2, TMC5, ABCA7, CAPN8, CLCF1, CASTOR1, GLT1D1, TEX101, NECTIN4, MT1L, PCDH1, LRRFIP1, C15orf62, SDC4, CYB561, ADRA2A, PLEKHM1, RAB11A, FOXP1, CD200,
CNPPD1, APOL2, GPAA1P1, TTLL12, SERINC2, AP2A2, JPT1, ARHGEF38, DEPTOR, BICDL2, GGT1, NOSTRIN, MT1E, MAFF, VRK3, ZMYND8, GPX1, ATP13A2, PPP1R13L, MKNK2, NNMT, AIMP1, CA12, SPINT1, SLC27A4,
ANKRD20A1, DEFB1, SLC15A4, ADAMTS6, MFSD12, PANX2, LSR, TNFSF10, SLC35E1, CARHSP1, USP4, PPFIBP2, MGST1, RP5-1187M17.10, HEBP2, B3GALT4, ATOH8, TRNP1, NFATC2IP, MT1F, ATP2C2, SLC25A35, KLF6, WHAMM, MAL,
C19orf33, IDO1, NCMAP, DHRS13, MAGIX, C2CD4A, CDK2AP2, WDR45B, NAT10, ECSCR, GGTLC5P, CABP4, PLEKHN1, EPHX1, FAM177A1, ZNF768, R3HDM4, LTBR, LLGL2, PTPRR, PFKP, TMEM127, RBP4, LAD1, MANSC1,
SELENOS, TMEM63C, S100P, EZR, LYPD3, GGT2P, MUC1, RTKN, PERM1, CMTM7, ISG20, MT-CYB, SEC11C, VAMP8, ANXA2, KLK11, PITPNM1, AVIL, CLIP1, ACOT4, DHDDS, PLXNB1, TOM1, POLR3GP1, CLUH,
SEMA4B, BTBD6, KCNJ14, ZNF683, AC004019.10, KCNK1, ABHD11, TMEM134, TBC1D10A, RNF39, AC025335.1, ITGA3, NMT1, AC073065.3, ERC2, PEDS1, PYCR2, DHTKD1, MEGF6, NOL3, PRRG4, HM13, DIPK1B, HAL, POMGNT1

Transcription factor: HNF1B (HNF1 homeobox B)
